# glyoxalase III activity

Organism: Caenorhabditis elegans
Source: Gene Ontology annotations
Aspect: molecular function
Evidence codes: EXP inferred from experiment; IBA biological aspect of ancestor; IEA electronic annotation

Catalysis of the reaction: methylglyoxal + H2O = D-lactate.

Genes annotated directly (2):
- djr-1.1 (Glutathione-independent glyoxalase DJR-1.1): enables, EXP PMID:22523093; IEA; IBA
- djr-1.2 (Glutathione-independent glyoxalase DJR-1.2): enables, EXP PMID:22523093; IEA; IBA

Identifier: GO:0019172
Synonyms: (R)-lactate hydro-lyase; D-lactate dehydratase
Parent terms: is a hydro-lyase activity
